# ketohexokinase activity

Organism: Macaca mulatta
Source: Gene Ontology annotations
Aspect: molecular function
Evidence codes: IEA electronic annotation

Catalysis of the reaction: ATP + D-fructose = ADP + D-fructose 1-phosphate.

Genes annotated directly (2):
- EMILIN1 (elastin microfibril interfacer 1): enables, IEA
- KHK (ketohexokinase): enables, IEA

Identifier: GO:0004454
Parent terms: is a phosphotransferase activity, alcohol group as acceptor; is a carbohydrate kinase activity
